Set: tp63
Species: Homo sapiens
Database: Harmonizome dataset GeneRIF Biological Term Annotations
Description: tumor protein p63. This gene encodes a member of the p53 family of transcription factors. An animal model, p63 -/- mice, has been useful in defining the role this protein plays in the development and maintenance of stratified epithelial tissues. p63 -/- mice have several developmental defects which include the lack of limbs and other tissues, such as teeth and mammary glands, which develop as a result of interactions between mesenchyme and epithelium. Mutations in this gene are associated with ectodermal dysplasia, and cleft lip/palate syndrome 3 (EEC3); split-hand/foot malformation 4 (SHFM4); ankyloblepharon-ectodermal defects-cleft lip/palate; ADULT syndrome (acro-dermato-ungual-lacrimal-tooth); limb-mammary syndrome; Rap-Hodgkin syndrome (RHS); and orofacial cleft 8. Both alternative splicing and the use of alternative promoters results in multiple transcript variants encoding different proteins. Many transcripts encoding different proteins have been reported but the biological validity and the full-length nature of these variants have not been determined. [provided by RefSeq, Jul 2008] (NCBI Entrez Gene Database, 8626)
Set type: biological term
Association: gene-biological term associations from literature-supported statements describing functions of genes
Measurement: association by literature curation

Genes (12):
ADRM1, CASP1, ESR1, ISG15, MAPK1, MIR196A2, NOS2, NOTCH1, PERP, TP53, TP63, TP73
